GO term: positive regulation of reverse cholesterol transport
Species: Sus scrofa
Database: Gene Ontology annotations
Description: Any process that activates or increases the frequency, rate or extent of reverse cholesterol transport.
Identifier: GO:1903064
Synonyms: up regulation of reverse cholesterol transport; up-regulation of reverse cholesterol transport; upregulation of reverse cholesterol transport
Parent terms: is a positive regulation of cholesterol transport; is a regulation of reverse cholesterol transport
Regulates: positively regulates reverse cholesterol transport
Aspect: biological process
Evidence codes: IEA electronic annotation

Genes annotated directly (1):
- ABCA5 (ATP binding cassette subfamily A member 5): involved in, IEA
